Idiopathic hypercalciuria
Homo sapiens, Orphanet rare diseases and associated genes

A rare renal disease characterized by persistent excess urinary calcium excretion in the absence of an underlying systemic disease and hypercalcemia. The condition leads to an increased risk for the formation of kidney stones and nephrocalcinosis, as well as reduced bone mineral density with increased incidence of fractures in some patients.

Identifier: ORPHA:2197
Parent terms: is a Genetic renal tubular disease; is a Rare renal tubular disease; is a Rare disorder potentially indicated for kidney transplant

Associated genes (1):
- ADCY10 (adenylate cyclase 10): major susceptibility factor, PMID:11932268
